PC(20:3(5Z,8Z,11Z)/18:2(9Z,12Z))
Homo sapiens, Harmonizome dataset HMDB Metabolites of Enzymes

Link: http://www.hmdb.ca/metabolites/HMDB08369
Set type: metabolite
Association: protein-metabolite associations by manual literature curation
Measurement: association by literature curation

Genes (77):
PLA2G12B, SGMS1, ATP8A2, LCAT, PCYT1B, APOA5, CHPT1, LYPLA1, PLD1, PLA2G2F, PTDSS1, ATP9A, PEBP1, PLA2G15, ATP10B, PLD6, ATP11C, ARFGAP1, ATP8B4, PLA2G4C, PLA2G5, PITPNM3, PITPNB, PLA2G6, LPCAT3,
PITPNA, SGMS2, PLSCR4, PLSCR2, LRAT, PITPNM2, PLA2G2A, ATP10A, PLCD3, CEPT1, PLA2G2D, PCTP, LPCAT1, PLSCR5, SCGB1A1, ABCB4, MOGAT2, PLA2G4E, BDH1, PLA2G4D, LYPLA2, PLA2G10, ATP11B, PLA2G12A, PLD4,
PLA2G4F, PLSCR1, CHKA, CLC, ATP10D, PLA2G2E, PLA2G2C, PLB1, PLSCR3, PLTP, PLD2, PEBP4, PLD3, ATP11A, ATP8B2, LPCAT2, ATP8A1, PLA2G1B, PEMT, PCYT1A, ATP8B1, PITPNM1, PLA2G4B, ATP8B3, PNPLA6,
PLA2G4A, PLA2G3
